# PMC8792531-13073 2022 1013 MOESM6 ESM.xlsx-11 HEK SARS RI 0 1 FDR 0 25-HEK SARS RI 0 1 FDR 0 25 EPHA3

Organism: Homo sapiens
Source: Enrichr library Rummagene kinases
Set type: gene sets mined from supplementary tables of open-access papers
Resource: https://rummagene.com/

Genes (62):
ALG5, ALG9, ARVCF, CCM2, CCZ1, CCZ1B, CDH2, DAZ1, DAZ2, DAZ3, DAZ4, DAZL, DNAH2, DNM2, EDC4, ERICH6B, FBXW10, FBXW10B, FIBP, FOXC1, GFRAL, GPR108, GPR183, HAPSTR1, HERPUD2,
HS3ST3B1, IGSF11, INTS12, INTS6, ITFG2, KBTBD7, KCNAB3, KICS2, LYSET, MOSPD1, MPLKIP, MYH13, NAGPA, PDIA6, PIK3IP1, PPP1R3B, RABGEF1, RFX7, RFXAP, RMC1, RND3, RNF7, SARNP, SCAF4, SEC63,
SLC30A1, SMCHD1, TBC1D7, THAP7, TLNRD1, TMEM39A, TMEM41B, TP53, URAD, VAC14, WDR35, XRN1

Study: PMC8792531
